Organism: Homo sapiens
Source: Harmonizome dataset DisGeNET Gene-Disease Associations
Set type: disease
Association: gene-disease associations curated from genetic association studies
Measurement: genetic association by data aggregation from genome-wide association and other genetic association studies

Genes (70):
FOXE3, ERCC4, FANCM, FANCI, INPP5E, ZNF423, RNF216, BRIP1, PROP1, TMEM216, FOXC1, RAD51, CEP41, FANCL, FANCE, TMEM231, XRCC2, PITX2, TMEM67, PNPLA6, CSPP1, CTLA4, HYLS1, PALB2, NPHP1,
HLA-DPB1, HESX1, CEP290, FANCG, CC2D2A, BRCA1, HBB, TMEM237, PTPN22, ANK1, HLA-DPA1, KIAA0586, SLX4, KATNIP, FANCB, LHX3, LHX4, RAD51C, FANCD2, CEP104, POU1F1, AHI1, TCTN1, PIBF1, CPLANE1,
RPGRIP1L, TCTN2, TMEM138, HFE, CEP120, UBE2T, FANCF, FANCA, ARL3, MKS1, FANCC, PRTN3, BMP4, MAD2L2, STEAP3, BRCA2, ARL13B, B9D1, RFWD3, ARMC9

Set: Abnormality Of The Hypothalamus-Pituitary Axis
Abnormality of the pituitary gland (also known as hypophysis), which is an endocrine gland that protrudes from the bottom of the hypothalamus at the base of the brain. The pituitary gland secretes the hormones ACTH, TSH, PRL, GH, endorphins, FSH, LH, oxytocin, and antidiuretic hormone. The secretion of hormones from the anterior pituitary is under the strict control of hypothalamic hormones, and the posterior pituitary is essentially an extension of the hypothalamus, so that hypothalamus and pituitary gland may be regarded as a functional unit. (Human Phenotype Ontology, HP_0000864)
Link: https://www.disgenet.org/browser/0/1/0/C4025819
